# Neurons

Organism: Mus musculus
Source: PanglaoDB
Organ: Brain
Germ layer: Ectoderm

Canonical markers (81):
- Agrp (agouti related neuropeptide)
- Aim2 (absent in melanoma 2)
- Aqp1 (aquaporin 1)
- Atp6v0a1 (ATPase, H+ transporting, lysosomal V0 subunit A1)
- Avp (arginine vasopressin)
- B3gat2 (beta-1,3-glucuronyltransferase 2)
- Bex1 (brain expressed X-linked 1)
- Bex2 (brain expressed X-linked 2)
- Cacna2d1 (calcium channel, voltage-dependent, alpha2/delta subunit 1)
- Cacna2d2 (calcium channel, voltage-dependent, alpha 2/delta subunit 2)
- Calb1 (calbindin 1)
- Calb2 (calbindin 2)
- Camk2n1 (calcium/calmodulin-dependent protein kinase II inhibitor 1)
- Cd59a (CD59a antigen)
- Celf6 (CUGBP, Elav-like family member 6)
- Chat (choline O-acetyltransferase)
- Chodl (chondrolectin)
- Csf3 (colony stimulating factor 3 (granulocyte))
- Cxcl1 (C-X-C motif chemokine ligand 1)
- Cxcr5 (C-X-C motif chemokine receptor 5)
- Ddn (dendrin)
- Dlg4 (discs large MAGUK scaffold protein 4)
- Dync1i1 (dynein cytoplasmic 1 intermediate chain 1)
- Elavl3 (ELAV like RNA binding protein 3)
- Eno2 (enolase 2, gamma neuronal)
- Epo (erythropoietin)
- Fbln2 (fibulin 2)
- Fmo1 (flavin containing monooxygenase 1)
- Gabra1 (gamma-aminobutyric acid type A receptor subunit alpha 1)
- Ghsr (growth hormone secretagogue receptor)
- Gng2 (guanine nucleotide binding protein (G protein), gamma 2)
- Icam5 (intercellular adhesion molecule 5, telencephalin)
- Ifit3 (interferon-induced protein with tetratricopeptide repeats 3)
- Igf1 (insulin-like growth factor 1)
- Isl1 (ISL1 transcription factor, LIM/homeodomain)
- Kcnma1 (potassium large conductance calcium-activated channel, subfamily M, alpha member 1)
- Luzp2 (leucine zipper protein 2)
- Matn2 (matrilin 2)
- Mecp2 (methyl CpG binding protein 2)
- Meg3 (maternally expressed 3)
- Myo5a (myosin VA)
- Ndn (necdin, MAGE family member)
- Necab2 (N-terminal EF-hand calcium binding protein 2)
- Nefh (neurofilament, heavy polypeptide)
- Nefm (neurofilament, medium polypeptide)
- Npy (neuropeptide Y)
- Nrgn (neurogranin)
- Omp (olfactory marker protein)
- Pacsin1 (protein kinase C and casein kinase substrate in neurons 1)
- Pcp4 (Purkinje cell protein 4)
- Pcsk2 (proprotein convertase subtilisin/kexin type 2)
- Pnisr (PNN interacting serine/arginine-rich)
- Ppp1r1b (protein phosphatase 1, regulatory inhibitor subunit 1B)
- Prph (peripherin)
- Prune2 (prune homolog 2)
- Ptk2b (PTK2 protein tyrosine kinase 2 beta)
- Ptpn11 (protein tyrosine phosphatase, non-receptor type 11)
- Rbfox3 (RNA binding protein, fox-1 homolog (C. elegans) 3)
- Resp18 (regulated endocrine-specific protein 18)
- Rin1 (Ras and Rab interactor 1)
- Rora (RAR-related orphan receptor alpha)
- Scn2b (sodium channel, voltage-gated, type II, beta)
- Scrg1 (scrapie responsive gene 1)
- Sgip1 (SH3-domain GRB2-like (endophilin) interacting protein 1)
- Shisa2 (shisa family member 2)
- Slc11a1 (solute carrier family 11 (proton-coupled divalent metal ion transporters), member 1)
- Slc12a5 (solute carrier family 12, member 5)
- Slc17a6 (solute carrier family 17 (sodium-dependent inorganic phosphate cotransporter), member 6)
- Slc17a7 (solute carrier family 17 (sodium-dependent inorganic phosphate cotransporter), member 7)
- Slc1a1 (solute carrier family 1 (neuronal/epithelial high affinity glutamate transporter, system Xag), member 1)
- Slc36a4 (solute carrier family 36 (proton/amino acid symporter), member 4)
- Snap25 (synaptosomal-associated protein 25)
- Snhg11 (small nucleolar RNA host gene 11)
- Stmn2 (stathmin-like 2)
- Stx1a (syntaxin 1A (brain))
- Tac2 (tachykinin 2)
- Tff3 (trefoil factor 3, intestinal)
- Th (tyrosine hydroxylase)
- Tubb3 (tubulin, beta 3 class III)
- Vgf (VGF nerve growth factor inducible)
- Vsnl1 (visinin-like 1)

Other markers (130):
- Miat (myocardial infarction associated transcript (non-protein coding))
- Kcnc1 (potassium voltage gated channel, Shaw-related subfamily, member 1)
- Dnm3 (dynamin 3)
- Syt5 (synaptotagmin V)
- Dusp26 (dual specificity phosphatase 26)
- Arid4a (AT-rich interaction domain 4A)
- Fbxw7 (F-box and WD-40 domain protein 7)
- Mirg (miRNA containing gene)
- Cacnb4 (calcium channel, voltage-dependent, beta 4 subunit)
- Nwd2 (NACHT and WD repeat domain containing 2)
- Dzank1 (double zinc ribbon and ankyrin repeat domains 1)
- Rit2 (Ras-like without CAAX 2)
- Chn1 (chimerin 1)
- Dlgap1 (DLG associated protein 1)
- Ryr2 (ryanodine receptor 2, cardiac)
- Tmem179 (transmembrane protein 179)
- Nicn1 (nicolin 1)
- Dync2i1 (dynein 2 intermediate chain 1)
- Nrn1 (neuritin 1)
- Dtd1 (D-tyrosyl-tRNA deacylase 1)
- Pnck (pregnancy upregulated non-ubiquitously expressed CaM kinase)
- Pabpn1 (poly(A) binding protein, nuclear 1)
- Akap8l (A kinase anchor protein 8-like)
- Chd6 (chromodomain helicase DNA binding protein 6)
- Clstn3 (calsyntenin 3)
- Safb2 (scaffold attachment factor B2)
- Ppp1r14c (protein phosphatase 1, regulatory inhibitor subunit 14C)
- Cacnb3 (calcium channel, voltage-dependent, beta 3 subunit)
- Tmem130 (transmembrane protein 130)
- Cck (cholecystokinin)
- Gpr162 (G protein-coupled receptor 162)
- Zrsr2-ps1 (zinc finger (CCCH type), RNA binding motif and serine/arginine rich 2, pseudogene 1)
- Hap1 (huntingtin-associated protein 1)
- Cplx1 (complexin 1)
- Nbea (neurobeachin)
- Abat (4-aminobutyrate aminotransferase)
- Gria4 (glutamate receptor, ionotropic, AMPA4 (alpha 4))
- Gabrg2 (gamma-aminobutyric acid type A receptor, subunit gamma 2)
- Rgs7bp (regulator of G-protein signalling 7 binding protein)
- Synpr (synaptoporin)
- Kmt2c (lysine (K)-specific methyltransferase 2C)
- Hoxc8 (homeobox C8)
- Cntnap2 (contactin associated protein-like 2)
- Hpca (hippocalcin)
- Acsl4 (acyl-CoA synthetase long-chain family member 4)
- Gad1 (glutamate decarboxylase 1)
- Slc32a1 (solute carrier family 32 (GABA vesicular transporter), member 1)
- Safb (scaffold attachment factor B)
- Cspp1 (centrosome and spindle pole associated protein 1)
- Pclo (piccolo (presynaptic cytomatrix protein))
- Rhbdd2 (rhomboid domain containing 2)
- Slc6a17 (solute carrier family 6 (neurotransmitter transporter), member 17)
- Aak1 (AP2 associated kinase 1)
- Rims3 (regulating synaptic membrane exocytosis 3)
- Trip11 (thyroid hormone receptor interactor 11)
- Sacs (sacsin)
- Rasgrf1 (RAS protein-specific guanine nucleotide-releasing factor 1)
- Zmynd11 (zinc finger, MYND domain containing 11)
- Gnai1 (G protein subunit alpha i1)
- Arhgdig (Rho GDP dissociation inhibitor gamma)
- Zcchc7 (zinc finger, CCHC domain containing 7)
- Kcnk1 (potassium channel, subfamily K, member 1)
- Eml5 (echinoderm microtubule associated protein like 5)
- Tceal6 (transcription elongation factor A (SII)-like 6)
- Gria3 (glutamate receptor, ionotropic, AMPA3 (alpha 3))
- Rere (arginine glutamic acid dipeptide (RE) repeats)
- Gprasp2 (G protein-coupled receptor associated sorting protein 2)
- Frrs1l (ferric-chelate reductase 1 like)
- Matk (megakaryocyte-associated tyrosine kinase)
- Cbarp (calcium channel, voltage-dependent, beta subunit associated regulatory protein)
- Ncald (neurocalcin delta)
- Cnrip1 (cannabinoid receptor interacting protein 1)
- Tmem91 (transmembrane protein 91)
- Atp6v1h (ATPase, H+ transporting, lysosomal V1 subunit H)
- Zic1 (zinc finger protein of the cerebellum 1)
- Copg1 (coatomer protein complex, subunit gamma 1)
- Cacng2 (calcium channel, voltage-dependent, gamma subunit 2)
- Fam181b (family with sequence similarity 181, member B)
- St8sia3 (ST8 alpha-N-acetyl-neuraminide alpha-2,8-sialyltransferase 3)
- Magee1 (MAGE family member E1)
- Gnl3l (guanine nucleotide binding protein nucleolar 3 like)
- Rgs17 (regulator of G-protein signaling 17)
- Dgkb (diacylglycerol kinase, beta)
- Tesc (tescalcin)
- Sfswap (splicing factor SWAP)
- Cttnbp2 (cortactin binding protein 2)
- Ckmt1 (creatine kinase, mitochondrial 1, ubiquitous)
- Tmem191 (transmembrane protein 191)
- Cpne6 (copine VI)
- Spock3 (sparc/osteonectin, cwcv and kazal-like domains proteoglycan 3)
- Cmip (c-Maf inducing protein)
- Flywch1 (FLYWCH-type zinc finger 1)
- Prmt2 (protein arginine N-methyltransferase 2)
- Nmt1 (N-myristoyltransferase 1)
- Gabbr2 (gamma-aminobutyric acid type B receptor subunit 2)
- Tceal5 (transcription elongation factor A (SII)-like 5)
- Tro (trophinin)
- Slc30a9 (solute carrier family 30 (zinc transporter), member 9)
- Pde1a (phosphodiesterase 1A, calmodulin-dependent)
- Ctxn2 (cortexin 2)
- Scn1a (sodium channel, voltage-gated, type I, alpha)
- Dipk1b (divergent protein kinase domain 1B)
- Scamp1 (secretory carrier membrane protein 1)
- Rnpc3 (RNA-binding region (RNP1, RRM) containing 3)
- Disp2 (dispatched RND transporter family member 2)
- Pnma8a (PNMA family member 8A)
- Ogfod1 (2-oxoglutarate and iron-dependent oxygenase domain containing 1)
- Syne1 (spectrin repeat containing, nuclear envelope 1)
- Napg (N-ethylmaleimide sensitive fusion protein attachment protein gamma)
- Ube2d2a (ubiquitin-conjugating enzyme E2D 2A)
- Zfp445 (zinc finger protein 445)
- Rb1cc1 (RB1-inducible coiled-coil 1)
- Cdk5 (cyclin dependent kinase 5)
- Tceal3 (transcription elongation factor A (SII)-like 3)
- Gpatch8 (G patch domain containing 8)
- Ca10 (carbonic anhydrase 10)
- Nrsn2 (neurensin 2)
- Prox1 (prospero homeobox 1)
- Hdac11 (histone deacetylase 11)
- Scn8a (sodium channel, voltage-gated, type VIII, alpha)
- Ppp1r9a (protein phosphatase 1, regulatory subunit 9A)
- Zcchc12 (zinc finger, CCHC domain containing 12)
- Rnf220 (ring finger protein 220)
- Dner (delta/notch-like EGF repeat containing)
- Pqbp1 (polyglutamine binding protein 1)
- Grm5 (glutamate receptor, metabotropic 5)
- Tmem59l (transmembrane protein 59-like)
- Ccdc28b (coiled coil domain containing 28B)
- Map7d2 (MAP7 domain containing 2)
- Necab3 (N-terminal EF-hand calcium binding protein 3)
